Organism: Homo sapiens
Source: Enrichr library BioPlex 2017
Set type: proteins that physically interact with the named protein or belong to its complex
Resource: http://bioplex.hms.harvard.edu/

Genes (31):
- ATF7IP (activating transcription factor 7 interacting protein)
- ATXN7L3 (ataxin 7 like 3)
- BCAS2 (BCAS2 pre-mRNA processing factor)
- CARD8 (caspase recruitment domain family member 8)
- CDH19 (cadherin 19)
- DR1 (down-regulator of transcription 1)
- HAUS1 (HAUS augmin like complex subunit 1)
- HAUS4 (HAUS augmin like complex subunit 4)
- IKZF5 (IKAROS family zinc finger 5)
- KAT14 (lysine acetyltransferase 14)
- KAT2A (lysine acetyltransferase 2A)
- KAT2B (lysine acetyltransferase 2B)
- MAGEA10 (MAGE family member A10)
- MBIP (MAP3K12 binding inhibitory protein 1)
- SGF29 (SAGA complex associated factor 29)
- SPATA20 (spermatogenesis associated 20)
- SUPT20H (SPT20 homolog, SAGA complex component)
- SUPT3H (SPT3 homolog, SAGA and STAGA complex component)
- SUPT7L (SPT7 like, STAGA complex subunit gamma)
- TADA1 (transcriptional adaptor 1)
- TADA2A (transcriptional adaptor 2A)
- TADA2B (transcriptional adaptor 2B)
- TAF10 (TATA-box binding protein associated factor 10)
- TAF12 (TATA-box binding protein associated factor 12)
- TAF5L (TATA-box binding protein associated factor 5 like)
- TAF6L (TATA-box binding protein associated factor 6 like)
- TAF9B (TATA-box binding protein associated factor 9b)
- TRRAP (transformation/transcription domain associated protein)
- WDR5 (WD repeat domain 5)
- YEATS2 (YEATS domain containing 2)
- ZZZ3 (zinc finger ZZ-type containing 3)

Gene set: TADA3
